PAPPA2
Homo sapiens, Harmonizome dataset Pathway Commons Protein-Protein Interactions

pappalysin 2. This gene encodes a member of the pappalysin family of metzincin metalloproteinases. The encoded protein cleaves insulin-like growth factor-binding protein 5 and is thought to be a local regulator of insulin-like growth factor (IGF) bioavailability. Alternative splicing results in multiple transcript variants. [provided by RefSeq, Jul 2010] (NCBI Entrez Gene Database, 60676)

Link: http://www.ncbi.nlm.nih.gov/gene/60676
Set type: interacting protein
Association: protein-protein associations from low-throughput or high-throughput protein-protein interaction data
Measurement: association by data aggregation

Genes (9):
- ATF7IP (activating transcription factor 7 interacting protein)
- IGF1 (insulin like growth factor 1)
- IGF2 (insulin like growth factor 2)
- IGFALS (insulin like growth factor binding protein acid labile subunit)
- IGFBP3 (insulin like growth factor binding protein 3)
- IGFBP4 (insulin like growth factor binding protein 4)
- IGFBP5 (insulin like growth factor binding protein 5)
- SMAD4 (SMAD family member 4)
- ZNF512B (zinc finger protein 512B)
